# COPI-coated vesicle membrane

Organism: Rattus norvegicus
Source: Gene Ontology annotations
Aspect: cellular component
Evidence codes: IDA direct assay; IEA electronic annotation; ISO sequence orthology; ISS sequence or structural similarity

The lipid bilayer surrounding a COPI-coated vesicle.

Genes annotated directly (5):
- Golga5 (golgin A5): located in, IDA PMID:15718469
- Kdelr1 (KDEL endoplasmic reticulum protein retention receptor 1): located in, IEA; ISO
- Kdelr2 (KDEL endoplasmic reticulum protein retention receptor 2): colocalizes with, ISS | located in, IEA; ISO
- Kdelr3 (KDEL endoplasmic reticulum protein retention receptor 3): colocalizes with, IEA | located in, IEA; ISO
- Vma12 (vacuolar ATPase assembly factor VMA12): located in, ISS; IEA; ISO

Genes annotated directly: located in, IEA (13):
- AABR07071244.1
- Arcn1 (archain 1 coat protein complex I subunit delta)
- Copa (coat protein complex I subunit alpha)
- Copb1 (coat protein complex I subunit beta 1)
- Copb2 (coat protein complex I subunit beta 2)
- Cope (coat protein complex I subunit epsilon)
- Copg1 (coat protein complex I subunit gamma 1)
- Copg2 (coat protein complex I subunit gamma 2)
- Copz1 (coat protein complex I subunit zeta 1)
- Copz2 (coat protein complex I subunit zeta 2)
- Tmed2 (transmembrane p24 trafficking protein 2)
- Tmed3 (transmembrane p24 trafficking protein 3)
- Tmed7 (transmembrane p24 trafficking protein 7)

Further genes annotated to more specific terms (2):
Dipk2a Scyl1

Identifier: GO:0030663
Synonyms: COPI coated vesicle membrane
Parent terms: is a Golgi-associated vesicle membrane; is a coated vesicle membrane; part of COPI-coated vesicle
Child terms with annotated genes: COPI vesicle coat (12)
